Organism: Homo sapiens
Source: Harmonizome dataset TISSUES Curated Tissue Protein Expression Evidence Scores
Set type: tissue
Association: protein-tissue associations by integrating evidence from manual literature curation
Measurement: association by literature curation

Genes (144):
ABCA10, ABCA6, ABCA7, ABCA9, ACP5, ADAM17, APC, ARIH1, ATP10D, ATP6V0D1, ATP6V1C1, ATP6V1E1, BANP, C1QA, C1QC, CCL17, CCL22, CCL23, CCL24, CCR1, CCR3, CCR5, CCRL2, CD14, CD27,
CD300E, CD300LD, CD82, CEACAM1, CES1, CFLAR, CHIT1, CLEC10A, CLEC17A, CLEC4D, CLIP1, CMPK1, COXFA4L3, CTSG, CTSK, CTSS, CXCL1, CXCL11, CXCL3, CXCL5, CXCL9, CXCR4, CYSLTR1, DCSTAMP, DUSP7,
EMILIN2, FAS, FASTK, FBP1, FCAR, FPR2, FUOM, GPD1, GPR171, HBEGF, HCAR2, HHEX, HMGN2, HSP90AA1, ICOSLG, IFNAR2, IL13, IL1B, IL36B, IRAK3, IRF8, ITGB3, JOSD2, KIR3DL1, KIR3DL2,
KTN1, LCK, LILRA3, LILRA6, LILRB2, LILRB4, LITAF, LTC4S, LY6E, LY86, M1AP, MAP4K3, MAP4K4, MARK3, MKKS, MMP12, MT1H, NEU1, NFATC1, NFKBIA, NFKBIL1, NFKBIZ, NR1D2, NRTN, OAS3,
OASL, OSCAR, PARG, PDE4A, PIK3C2B, POU2AF1, PPBP, PRCC, PTK2B, RC3H2, RPL26, RUNX1, RUNX1T1, RUVBL1, SCO2, SERPINB2, SIGLEC1, SIGLEC14, SIPA1, SIRPA, SLAMF7, SLC66A1, SLC7A5, SOAT1, STAMBP,
STAMBPL1, TCIRG1, TFE3, TLR5, TM4SF19, TMEM176B, TNFRSF10D, TNFSF13B, TNIP3, TOR2A, TREM1, TSPAN7, TXN, TYROBP, UBE2D2, VMO1, VSTM1, ZNF688, ZNF785

Gene list: mononuclear cell
A cell having only one nucleus, especially: MONOCYTE. (BRENDA Tissue and Enzyme Source Ontology, BTO_0000878)
